# CUGGUAA

Organism: Mus musculus
Source: miEAA, miRBase Seed family mature

microRNAs (1):
- mmu-miR-133a-5p
